L-733060
Homo sapiens, DGIdb

Targets (7):
- CYP2C19 (cytochrome P450 family 2 subfamily C member 19): DTC
- CYP2C9 (cytochrome P450 family 2 subfamily C member 9): DTC
- CYP2D6 (cytochrome P450 family 2 subfamily D member 6 (gene/pseudogene)): DTC
- KCNH2 (potassium voltage-gated channel subfamily H member 2): DTC
- TACR1 (tachykinin receptor 1): DTC
- TP53 (tumor protein p53): DTC
- TSHR (thyroid stimulating hormone receptor): DTC
